DGIdb Drug Targets 2026
Organism: Homo sapiens
Source: Harmonizome
Sets of proteins targeted by drugs by data aggregation

## MITOQUINONE MESYLATE
Genes: RET

## DIFELIKEFALIN ACETATE
Genes: OPRK1

## ZINC PROTOPORPHYRIN IX
Genes: NR1D2

## DEXAMETHASONE PALMITATE
Genes: ESRRA

## MISTLETOE EXTRACT
Genes: IL2, MAPK14

## SOMATROPIN
Genes: GHR

## 12-EPI-SALVINORIN A
Genes: OPRK1

## ETRASIMOD
Genes: S1PR1, S1PR5, S1PR4, CYP2C9

## 13-CIS-RETINAL
A retinal in which the double bond alpha- to the aldehyde group has cis configuration, whilst the remaining acyclic double bonds have trans configuration. (Chemical Entities of Biological Interest Ontology, CHEBI_45487)
Genes: OPN1LW, CXCL8, ESR1, NFE2L2

## 1-ALLYL-2-[3-(ISOPROPYLAMINO)PROPOXY]-9H-XANTHEN-9-ONE
Genes: FDFT1

## UDENAFIL
Genes: PDE5A

## NELARABINE
Genes: POLA1

## RECOMBINANT MODIFIED VACCINIA ANKARA-5T4 VACCINE
Genes: TPBG

## SFKN-NH2
Genes: NPSR1

## ANTI-CD19 CAR T CELLS PREPARATION
Genes: CD19

## AC-GRP-(20-26)-METHYLESTER
Genes: GRPR

## RECOMBINANT HUMAN MONOCYTE CHEMOATTRACTANT PROTEIN-2
Genes: PLAUR

## SULFANILAMIDE
A sulfonamide in which the sulfamoyl functional group is attached to aniline at the 4-position. (Chemical Entities of Biological Interest Ontology, CHEBI_45373)
Genes: G6PD

## REC 15/3079
Genes: HTR1A

## MONOCLONAL ANTIBODY L6
Genes: MYOD1, SLC2A4

## PRALIDOXIME IODIDE
Genes: KDM4A

## LY2275796
Genes: EIF4E

## NAG 26
Genes: HCRTR1, HCRTR2

## ESTRADIOL ACETATE
Genes: ESR1

## CXCL7
Genes: CXCR2

## (4Z)-1-(3-FLUOROPHENYL)-4-(2-OXO-1H-INDOL-3-YLIDENE)PYRAZOLIDINE-3,5-DIONE
Genes: RGS4

## CHLOROQUINE-PYROLIDINYL
Genes: RAD54L

## VESICULAR STOMATITIS VIRUS ENCODING EBOLA VIRUS GLYCOPROTEIN
Genes: RNF130

## TOBRAMYCIN SULFATE
Genes: MRPL36, RPSA

## COMPOUND 1 [PMID: 24900526]
Genes: MMP12

